Pusa hispida: curated Gene Ontology annotations
Source: UniProt-GOA
Evidence codes: ISS sequence or structural similarity

NADH dehydrogenase (ubiquinone) activity (molecular function, GO:0008137)
- MT-ND4L (NADH-ubiquinone oxidoreductase chain 4L): enables, ISS

integrin binding (molecular function, GO:0005178)
- IL1B (Interleukin-1 beta): enables, ISS

cytoplasm (cellular component, GO:0005737)
- SRY (Sex-determining region Y protein): located in, ISS

extracellular region (cellular component, GO:0005576)
- IL1B: located in, ISS

lysosome (cellular component, GO:0005764)
- IL1B: located in, ISS

mitochondrial inner membrane (cellular component, GO:0005743)
- MT-ND4L: located in, ISS
- MT-CYB (Cytochrome b): located in, ISS

nuclear speck (cellular component, GO:0016607)
- SRY: located in, ISS

nucleus (cellular component, GO:0005634)
- SRY: located in, ISS

respiratory chain complex I (cellular component, GO:0045271)
- MT-ND4L: part of, ISS

positive regulation of T-helper 1 cell cytokine production (biological process, GO:2000556)
- IL1B: involved in, ISS

positive regulation of type II interferon production (biological process, GO:0032729)
- IL1B: involved in, ISS

vascular endothelial growth factor production (biological process, GO:0010573)
- IL1B: involved in, ISS
